Congenital malformation of genital organs
Homo sapiens, DisGeNET, all sources

UMLS: C0158687
Class: Congenital Abnormality

Score below 0.1, mostly text-mined (8):
AR, EFNB2, ACTN4, HOXA10, HOXA13, HNF1B, ARX, H19-ICR
